Disease: erythema infectiosum
Species: Danio rerio
Database: Alliance of Genome Resources disease annotations
Description: A viral exanthem that has material basis in Human parvovirus B19 (Erythroparvovirus primate1).
Identifier: DOID:8743
Synonyms: Fifth Disease
Parent terms: is a viral exanthem; is a Parvoviridae Infections; is a Erythema
Evidence codes: IEA electronic annotation

Associated genes (1):
- cdkn2 (cyclin dependent kinase inhibitor 2): implicated via orthology, IEA based on CDKN2B (Hsa)
